SNU-182
Homo sapiens, Harmonizome dataset COSMIC Cell Line Gene CNV Profiles

Set type: cell line
Association: gene-cell line associations by copy number variation of gene across cell lines
Measurement: copy number variation by microarray

High copy number (103):
YDJC, YPEL1, LINC00895, CCDC116, MIR301B, UBE2L3, SDF2L1, PPIL2, SEPT5-GP1BB, MIR130B, RTL10, TBX1, GNB1L, ARVCF, RTN4R, LINC00896, TANGO2, LOC388849, MIR4761, MIR185, LOC284865, COMT, TXNRD2, MIR1286, DGCR6L,
PI4KAP1, RIMBP3, USP41P, MIR1306, MIR3618, RANBP1, TMEM191C, ZDHHC8, TMEM191B, DGCR8, PI4KAP2, TRMT2A, POM121L8P, RIMBP3C, HIC2, POM121L7P, GGT2P, ZNF74, BCRP2, SCARF2, KLHL22, MED15, POM121L4P, TMEM191A, SNAP29,
SLC7A4, PI4KA, SERPIND1, P2RX6P, THAP7-AS1, AIFM3, THAP7, LZTR1, LRRC74BNL, P2RX6, CRKL, ZNF18, DNAH9, SHISA6, MAP2K4, MIR744, SCARNA9L, RPS6KA3, EIF1AX, MAP7D2, LINC00670, HS3ST3A1, ELAC2, ARHGAP44, MYOCD,
FBXW10B, MGC12916, COX10-DT, MEIS3P1, HS3ST3B1, ZNF286A, CDRT15P2, CDRT15P1, TBC1D26, CDRT15, COX10, TRIM16, PIGL, NCOR1, TVP23C-CDRT4, TVP23C, CDRT7, CDRT4, ZSWIM7, ADORA2B, TTC19, MIR4731, TOP3B, PPM1F, TEKT3,
PMP22, MAPK1, BCR

Low copy number (5):
DEFB4B, DEFB103A, OR2T11, OR2T10, BTNL3
